CMP-N-acetylneuraminate transmembrane transporter activity (GO:0005456)
Homo sapiens, miEAA, GO Annotations indirect mature

microRNAs (12):
hsa-miR-1301-5p, hsa-miR-155-5p, hsa-miR-15a-5p, hsa-miR-16-5p, hsa-miR-224-3p, hsa-miR-299-5p, hsa-miR-302a-5p, hsa-miR-4474-5p, hsa-miR-522-3p, hsa-miR-5700, hsa-miR-6502-5p, hsa-miR-6822-3p
